Organism: Homo sapiens
Source: miEAA, miRTarBase mature

microRNAs (52):
hsa-let-7b-5p, hsa-let-7f-5p, hsa-miR-100-3p, hsa-miR-1267, hsa-miR-1277-5p, hsa-miR-129-1-3p, hsa-miR-129-2-3p, hsa-miR-15a-5p, hsa-miR-15b-5p, hsa-miR-16-5p, hsa-miR-190a-3p, hsa-miR-195-5p, hsa-miR-19a-3p, hsa-miR-19b-3p, hsa-miR-297, hsa-miR-30c-5p, hsa-miR-3177-5p, hsa-miR-320a-3p, hsa-miR-320b, hsa-miR-320c, hsa-miR-320d, hsa-miR-3613-3p, hsa-miR-367-5p, hsa-miR-3924, hsa-miR-424-5p,
hsa-miR-4429, hsa-miR-4432, hsa-miR-4524a-5p, hsa-miR-4524b-5p, hsa-miR-4687-5p, hsa-miR-4777-3p, hsa-miR-4789-3p, hsa-miR-493-5p, hsa-miR-494-3p, hsa-miR-497-5p, hsa-miR-499a-5p, hsa-miR-5011-5p, hsa-miR-503-5p, hsa-miR-505-3p, hsa-miR-510-3p, hsa-miR-511-3p, hsa-miR-545-3p, hsa-miR-548p, hsa-miR-5580-3p, hsa-miR-567, hsa-miR-646, hsa-miR-6779-3p, hsa-miR-6838-5p, hsa-miR-6867-5p, hsa-miR-766-3p,
hsa-miR-8087, hsa-miR-9-3p

microRNA set: SLC25A12
